PD232794
Homo sapiens, Probes & Drugs

Targets (10):
- RORC (RAR related orphan receptor C): biochemical pActivity 5.05
- KDM4E (lysine demethylase 4E): biochemical pActivity 4.5
- ALDH1A1 (aldehyde dehydrogenase 1 family member A1): biochemical pActivity 4.55
- FBXO3 (F-box protein 3): biochemical pActivity 5.9
- AMPC: biochemical pActivity 5.3
- MAPT (microtubule associated protein tau): biochemical pActivity 4.8
- FFP: biochemical pActivity 4.35
- CASP1 (caspase 1): biochemical pActivity 4.6
- HPGD (15-hydroxyprostaglandin dehydrogenase): biochemical pActivity 4.55
- HSD17B10 (hydroxysteroid 17-beta dehydrogenase 10): biochemical pActivity 4.45
